Organism: Mus musculus
Source: Rat Genome Database disease ontology annotations
Further genes annotated only to more specific terms: 14545
Evidence codes: IEP expression pattern; IMP mutant phenotype; ISO sequence orthology

Genes annotated directly (5):
- As3mt (arsenite methyltransferase): ISO from CTD PMID:21447609
- F7 (coagulation factor VII): ISO PMID:2716922
- Fancd2 (Fanconi anemia, complementation group D2): IMP PMID:12893777
- Irak3 (interleukin-1 receptor-associated kinase 3): IEP PMID:28713897
- Lats1 (large tumor suppressor): ISO from CTD PMID:21447609

Disease: Glandular and Epithelial Neoplasms
Neoplasms composed of glandular tissue, an aggregation of epithelial cells that elaborate secretions, and of any type of epithelium itself. The concept does not refer to neoplasms located in the various glands or in epithelial tissue.
Identifier: DOID:9006493
Synonyms: epithelial neoplasm; epithelial neoplasms; Glandular Epithelial Neoplasm; Glandular Epithelial Neoplasms; glandular neoplasm; glandular neoplasms
Parent terms: is a Neoplasms by Histologic Type
Child terms with annotated genes: ameloblastoma (2); ovary epithelial cancer (11080); carcinoma (14514); squamous cell neoplasm (3642); adenoma (11185); astroblastoma (204); Thymic Epithelial Tumor (1); Mesothelial Neoplasms (372); Basal Cell Neoplasms (166); Fibroepithelial Neoplasms (7); Cystic, Mucinous, and Serous Neoplasms (11047); Ductal, Lobular, and Medullary Neoplasms (259)
